lamellar body membrane
Homo sapiens, Harmonizome dataset COMPARTMENTS Curated Protein Localization Evidence Scores

The lipid bilayer surrounding a lamellar body. A lamellar body is a membrane-bounded organelle, specialized for the storage and secretion of various substances (surfactant phospholipids, glycoproteins and acid phosphates) which are arranged in the form of tightly packed, concentric, membrane sheets or lamellae. Has some similar properties to, but is distinct from, a lysosome. (Gene Ontology, GO_0097232)

Set type: cellular component
Association: protein-cellular component associations by integrating evidence from manual literature curation
Measurement: association by literature curation

Genes (2):
- LAMP3 (lysosome associated membrane protein 3)
- ABCA3 (ATP binding cassette subfamily A member 3)
